Factor: ZNF507 (zinc finger protein 507)
Organism: Homo sapiens
Source: ChIP-Atlas target genes
Method: ChIP-seq peaks within 1 kb of the transcription start site, averaged over public experiments; at most 1,000 genes are listed

Genes ranked by mean peak score (825):
NAGPA, COMMD4, VPS33A, HEXA, TRMO, WASHC2A, GBA1, WASHC5, NSMCE2, BLOC1S1, SUMF1, LAMP1, WASHC2C, GRN, COMMD9, NEURL2, CTSA, VPS50, HEPACAM2, SPNS1, NAPA, KLHL12, KAT5, ATP6V0D1, RMND1,
DCPH1, GATB, MARCHF8, HAGH, FAHD1, GPATCH3, RIMOC1, CLN3, QTRT1, SHPK, CTNS, CEP162, GABARAP, TRMT1, ZFYVE26, RBM19, MFSD1, SLC38A7, AP5Z1, VPS11, BAX, ZNF507, MCOLN1, PEPD, VMA12,
POLDIP2, RAD9A, ATG14, ATP6V1C1, HNRNPH2, VAC14, TOP3A, SMCR8, HBP1, ATP6V1G1, UROD, HECTD3, DVL2, RNASEK, MTHFR, CLCN6, GET3, TRAPPC2L, GALNS, GPRASP3, ATP6V1H, CLCN7, RRAGC, TSR3, GNPTG,
GLMP, LAMTOR1, LIN52, ALDH6A1, TPP1, CDK4, LMTK2, WWP2, NUDCD3, UBE2Q1, TBC1D30, GNS, VPS41, FNDC3A, PPT1, ILF3, SKAP2, ARFGEF2, PLD3, C19orf47, RETREG2, CNPPD1, SLC36A1, PIP4P1, ZNF292,
AMDHD2, ALG1, MED28, RNF220, UTP20, TSC2, NTHL1, WDR81, MFF, CHM, TMEM126B, DLG2, SUPV3L1, VAPB, C1orf174, USP31, SNRPA, ACTMAP, PABPN1, TOM1, SLC35A5, ATG3, LRRC37A3, GTF2A1, KAT7,
AGTRAP, DNAJC13, ZZZ3, SRSF2, MFSD11, VPS26A, SPPL3, TMEM258, FEN1, UVRAG, OSGEP, APEX1, HSPBAP1, GET4, VPS35L, AFF4, THOC6, HCFC1R1, BROX, AIDA, MITD1, SIRT1, ADCK1, RCAN1, SLC35B2,
STX4, UBE2B, CDKL3, NUP188, DOLK, LAMTOR3, TMEM116, ERP29, USP44, TNRC6B, OR10H4, TOM1L2, DRC3, UBE4B, GIT2, WBP2, SCAMP4, ADAT3, XKR9, LACTB2, KDM4C, ANKRD12, RPUSD4, SIRAL1, CALR,
YTHDF3, SLC49A4, SREK1, EIF4B, PTBP1, ADNP, SLC25A32, DCAF13, STX6, ARL8B, MAP1LC3B, FBXO31, GALC, FDX2, HOXC13, ATP6AP1, CDK7, SSR3, ASXL2, CUTA, OPLAH, GIGYF1, FUCA2, ZNF595, TNPO2,
MRPS2, PIERCE1, ZNF367, ATP6V0B, SPAG9, PALB2, DCTN5, DOHH, TRAPPC8, NOL8, CENPP, ZNF322, EPG5, SLC61A1, FNIP2, TEX10, OR10H3, SGO1, CHMP4A, LGALS8, ATP6V1E1, MAFG, BCAS3, DHDDS, GNB2,
CAMK2D, CCAR1, SLC33A1, SKIC3, ARSK, LRRC40, EMC2, RUFY1, AHCYL2, TOPORS, TZMP1, FNIP1, DHPS, CENPN, CTSD, TPRA1, MCM2, ZNF778, TSR2, WDR19, RRAGB, IGF2R, HOOK2, HAPSTR1, VPS35,
PLA2G4C, TMEM131, ATP6V0C, USP32, MTRNR2L2, MRPL27, EME1, PICALM, NPTN, STT3A, TRAPPC6A, BLOC1S3, SLC31A2, LSM5, AVL9, PRRC2C, SLC25A38, HPS1, CD164, PCM1, SPG21, AMZ2, NEU1, ASPSCR1, COA7,
SAE1, TDG, HPS5, GTF2H1, SDHC, DCTN4, TADA1, TSLIG1, RBBP4, PIP4K2C, TSC1, GFI1B, PPM1H, CC2D2A, RAB5B, RAB5A, EFHB, CLTC, VPS8, YOD1, PFKFB2, CDK20, RBM15, TAF6L, SUPT16H,
MIGA2, RCBTB1, NRBF2, THRAP3, CIZ1, PSMC2, WDR74, DUS3L, AP1AR, RAD51AP1, FERRY3, COX5A, SBNO1, MAF, RAB21, EIF2S1, ATP6V1D, FLCN, MICU1, SLC25A36, ZNF780A, MAX, TIMM13, SEC24C, SFMBT2,
DNAJB4, RNMT, MIMS1, NDUFAB1, SOCS2, VEPH1, ADAR, C12orf43, NTMT1, EEF2, SNAP29, PI4KA, SLC37A3, UBXN6, SLMAP, TRUB2, COQ4, CCNT1, SNX8, SOCS5, SCAMP3, DEPDC1, NFATC3, PDE12, HPS3,
CCDC167, LNPK, LEMD3, MTRNR2L8, GZF1, TNFAIP3, ZC3H11A, SLC39A10, DNAJC16, DFFA, DPH6, CHIC1, LIMS1, RLF, TMEM185B, ATP7A, TMEM147, AKAP11, PAK1IP1, DUSP3, C6orf52, PMVK, ICA1L, GUF1, RUBCN,
FYTTD1, ZNF84, UQCRC2, ZNF512, HDAC4, DTNBP1, UBAP2, PIAS4, UBALD2, RAB3GAP2, NAA50, ATP6V1A, TMEM192, SIRT5, SRSF3, TMEM60, PHTF2, EPC1, DIP2B, BPTF, DPP7, USP9X, ZNF215, UTP18, SASH1,
MBTD1, ISG20, FAM13A, TMEM71, SCLY, PHF20L1, RNF181, OTUD3, MBD6, LAPTM4A, IFRD1, PRMT3, MICOS13, HSD11B1L, DYM, COMMD8, VPS26C, FBXO38, DENND6A, SLC35F6, CUL5, WDR62, THAP8, ZNF207, USP28,
EIF4A1, REEP4, EFCAB13, STEEP1, PLBD2, FGF1, IMP4, VMA22, FUT1, PAGE5, ZSCAN31, ATP5MC1, USP17L5, USP17L30, USP17L29, USP17L28, USP17L27, USP17L26, USP17L25, USP17L24, PHF3, PWWP2A, ZFYVE1, TIMM44, TBC1D17,
AKT1S1, SNIP1, KLHL24, CYP20A1, XKR3, PPIL4, RAB7A, LYG2, PDCD6IP, EFTUD2, DNAAF19, NPAS4, FMR1, PNISR, KIDINS220, HNRNPD, ZC3H18, SNX30, MRPL36, VMA21, NAGLU, PFDN4, VPS18, ARLN, TEN1,
ACOX1, EFCAB10, EIF3B, USPL1, SIRT4, OSBPL2, OSBPL1A, HMGB1, SYNRG, SLC66A1, AKR7A2, DUSP1, CREBRF, UBXN1, EXOC6, CLPX, RHNO1, FOXM1, NDUFAF5, ESF1, HTR5A, SUB1, SNRPE, TBX6, PANK3,
THEM4, PET117, KAT14, ATF2, ZNF789, BACH1, TCERG1, PDGFB, DCK, CD36, LEMD2, OR8G2P, RC3H2, UBAP2L, PLAAT3, LTAP1, SLC25A44, RAB17, RAD50, FBH1, MRPL40, HIRA, ACAD9, PANK4, BOD1,
DDX19B, AARS1, ESD, COX7A2L, HMGCL, RIT1, HACL2, ARL2, RENBP, SPOCD1, MCRIP1, UCKL1, COMMD10, RSPRY1, PSME3IP1, PTPN23, PPFIA4, SEC11C, YEATS4, RHEB, MTA3, MRPS18C, KCNG3, HELQ, GAA,
ATP6V0E1, SLC25A6, UFD1, CDC45, TNK2, LRPPRC, UBE3C, MORC2, CACYBP, TOGARAM1, KLHL28, NDE1, MARF1, RAD23A, TCEAL4, EIF1B, CIPC, LRRC39, FAF1, LZTR1, FBXL19, ACAP2, ATP5F1E, MACROH2A1, TYW2,
RTEL1, EIF4E, TP53RK, PBXIP1, N4BP2L2, TMEM273, LRRC37B, GEM, SNRPC, GALE, ANKRD10, INTU, TMC6, H2BC5, TOP3B, TMEM38B, DDAH2, MOSPD1, SELL, PPP1R12B, MAN2A2, DDB2, CPEB4, SLC25A26, PLCG1,
EIF3K, KIF16B, HMOX1, MPV17, ADAMTSL2, RIOK3, C12orf57, TMIGD3, ADORA3, COMMD3-BMI1, COMMD3, TRIM37, ZNF280A, POLR2J3, PPP1R13L, POLR1G, ZFP62, IKBKG, SERF2, P4HB, SLC68A1, CHAF1A, SMG8, MVP, RMC1,
MPND, VGF, NCKAP1, IFTAP, DTX3, TOMM20, TBX2, NME1-NME2, NME1, MYL12A, ATXN1L, PRDX6, HSD17B14, DDX5, KHDRBS1, POLDIP3, DDX3X, APH1A, RBM15B, MAPK3, FZD1, TTLL11, TMEM126A, SEPHS2, PIK3C2A,
LONP1, CATSPERD, CAPN7, PPM1D, XRN2, U2SURP, CXXC1, ZNF318, RNF19B, UTP11, TIMM9, KIAA0586, UQCC6, AP3D1, MED23, MED15, DNPH1, ST3GAL2, BNIP3L, PKD1L2, HOXC5, GPNMB, STAT6, DYRK1A, OPA3,
BCL6, RNF43, NRAS, NOS3, DDX42, CCDC47, BUB3, CSTB, ANKRD50, ANKRD40CL, TCN2, PES1, HSPA9, BRIP1, KRTAP4-6, CLPB, RNF115, POLR3C, GNPDA1, SLC25A46, RRP15, DUSP7, WDR6, PRKAR1A, ANKRD13A,
TNFAIP1, SLC25A51, RAP1GAP, IFT20, CCNYL1, MEF2A, PAFAH2, GP1BB, TANC2, ATIC, ZNF438, RPL13A, ZNF451, SCRIB, RIN3, RELB, NUP214, HOXB7, COLEC11, TIMM8A, PRSS22, PRAME, RAB3A, OSBPL8, LY96,
CMIP, FBXL17, ANKHD1-EIF4EBP3, ANKHD1, TOB1, TBC1D5, SCNM1, LYSMD1, DYRK1B, CC2D1B, ACTN1, RBM28, SLC12A6, PRR14, ICE1, SNX16, HEATR1, CEP63, ANAPC13, MAPK1, STRIP1, C7orf25, ABCA3, SNRPD2, QPCTL,
ERICH6, NTPCR, IRF9, ESCO1, ZFTRAF1, LATS2, SRBD1, STX16, SLC25A13, CCDC124, TM4SF19, KIAA0513, SDR39U1, NPY1R, GAPVD1, EIF5A2, CSDE1, SPATC1L, IWS1, PWWP2B, ALS2, TBC1D13, CIART, BANP, STK4,
CCDC9, RBBP5, USP17L18, USP17L11, SRFBP1, RHEBL1, PSMD6, EIF1AD, BANF1, HEATR4, TSPOAP1, TRMT5, DHX9, MRPS23, ZSWIM8, KAT6A, CHMP2B, SLC67A1, RTL10, RNFT1, H3C13, H2BC18, GNB1L, TUBD1, RPS6KB1,
NAPEPLD, EIF4G1, ADPRS, TRAPPC9, TMEM59, CCDC174, CDK5RAP2, RFXANK, NNT, BORCS8, PPIL2, DHX40, ARHGAP12, BCL2L2-PABPN1, BCL2L2, SLC16A13, NR1D1, NAGK, APPBP2, ZBTB37, SNX27, TIMELESS, SYNE4, NCOA3, DGCR8
